Organism: Homo sapiens
Source: Enrichr library ARCHS4 TFs Coexp
Set type: genes whose expression correlates most with the named gene across public RNA-seq samples
Resource: http://amp.pharm.mssm.edu/archs4

Genes (299):
RP3-340B19.5, PIK3AP1, CSK, AKAP13, IL7R, CLECL1, ISG20, NOD2, PTK2B, MPEG1, CYTH4, GBP5, DOCK10, DOCK8, DTX3L, JAK3, THEMIS2, ATP2A3, RAC2, GVINP1, CD53, MOB3A, SORL1, PTPN22, BLK,
P2RX5, HLA-DQB1, ADGRE5, LCP1, TMEM131L, LYST, SSH2, FCMR, IL2RG, NAPSB, RP11-75L1.2, APOL6, SP110, SEPTIN1, TMEM154, CYTH1, TAP2, CR2, PPP1R16B, B2M, CORO1A, ANKRD44, FCRL5, TMC6, KIAA0040,
ANKRD13A, GIMAP1, CCDC88C, SEMA4D, SYTL3, TEP1, BTN3A1, ADCY7, RASSF5, ZC3H12D, IGHD, APBB1IP, TLR1, TNFAIP8, STARD5, DEF6, CD22, HLA-DOB, RP11-564A8.8, DENND1C, SEPTIN6, PTPN6, ZBTB32, ARHGAP25, RP11-686D22.10,
GRAPL, ARHGAP30, MAP3K1, CLEC17A, BTK, ATM, GOLGA5P1, XAF1, CASP1, IKZF1, TLR8, ARHGAP45, HLA-DRB1, RUNX3, DDX60L, CYTIP, FGL2, SMCHD1, FYB1, AKNA, DOCK2, CCDC88B, WAS, BTN3A3, LCK,
STAT1, PELI1, PTPRJ, IRF2, PIK3CD, FCRL1, TBC1D10C, PARP14, SKAP1, BTLA, STK4, RASSF3, RESF1, SCIMP, ALOX5, PARP15, FCRLA, DAPP1, LCP2, OAS2, RNF149, FCER2, TRANK1, BTG1, FCRL2,
ARHGAP27, CARMIL2, LIMD2, PRKD2, FCRL3, FAM53B, TLR7, CTB-133G6.1, FMNL1, SLFN5, NLRC5, ARHGAP9, RASAL3, CTD-2207O23.3, CD37, TRBV6-1, TLR6, MCOLN2, LNPEP, MAP4K1, PAX5, GRAP, GIMAP2, FCGR2C, DPEP2,
PPM1M, RASGRP2, SAMD9, HLA-DMB, AOAH, EPSTI1, PSMB9, SASH3, PARP8, INPP5D, ITGA4, CYLD, SAMD9L, MBNL1, IL4R, CFLAR, HCLS1, BANK1, TLR10, CYBC1, SETX, NCF1C, RASSF2, CIITA, CDC42SE1,
TNFRSF14, ICAM3, TNFRSF13B, ARAP2, CASP4, GIMAP4, SIDT1, LPXN, HLA-DOA, NCF2, MS4A1, IL16, GMIP, RIPOR2, JAML, TRAF3IP3, OAS1, STAT5B, PTPRCAP, TRIM22, ZNF276, IFI44L, HLA-A, ACAP1, IGHM,
ITSN2, PSTPIP1, PARP12, FCGR2B, CD79A, TAGAP, NCF1, LRRK2, CD48, CASP8, SAMHD1, STAT6, GIMAP5, CTSS, ARHGAP4, IL10RA, PSMB8, VAV1, IPCEF1, NCF1B, IKZF3, LYN, DOCK11, ITK, GRK2,
FGD3, CARD11, MNDA, AC013264.1, SELL, FGD2, RFTN1, SMAP2, TNFRSF13C, PRKCH, TFEB, GRK6, PTPRC, BIRC3, GPR25, WIPF1, BCL2, RCSD1, HLA-E, PRF1, CD19, TRIM38, MSL3, GIMAP8, LSP1,
SYNE3, TRAF5, PREX1, PSD4, FLI1, EVI2B, NLRC4, ABCA7, PLEKHA2, TMC8, P2RY10, SP140L, ITGAL, IFI16, ARHGEF1, FGR, SIPA1, NCKAP1L, GBP2, PARVG, CCDC69, LY75, DBNL, HLA-DPA1, HLA-B,
FAS, ETS1, ZBP1, FNBP1, GPR174, SYK, IRF9, MYO1G, GPSM3, MX2, NIBAN3, WDFY4, STK10, TAP1, IRF1, SNX20, STK17B, HVCN1, JADE2, PRKCB, LAPTM5, SP100, ENTPD1, TXNIP

Gene list: SP140 human tf ARCHS4 coexpression
